Organism: Macaca mulatta
Source: Gene Ontology annotations
Aspect: molecular function
Evidence codes: IBA biological aspect of ancestor; IEA electronic annotation

Genes annotated directly (1):
- CAD: enables, IBA; IEA

GO term: dihydroorotase activity
Catalysis of the reaction: (S)-dihydroorotate + H2O = N-carbamoyl-L-aspartate + H+.
Identifier: GO:0004151
Parent terms: is a hydrolase activity, acting on carbon-nitrogen (but not peptide) bonds, in cyclic amides
